Organism: Homo sapiens
Source: DisGeNET, curated associations
Class: Neoplastic Process

Associated genes (9):
- EGFR (epidermal growth factor receptor): score 0.32; CTD; 1 papers
- MMP2 (matrix metallopeptidase 2): score 0.32; CTD; 1 papers
- CYP2A6 (cytochrome P450 family 2 subfamily A member 6): score 0.30; CTD; 1 papers
- EDNRA (endothelin receptor type A): score 0.30; CTD; 1 papers
- MECOM (MDS1 and EVI1 complex locus): score 0.30; CTD; 1 papers
- NFKBIA (NFKB inhibitor alpha): score 0.30; ORPHANET; 1 papers
- RASSF2 (Ras association domain family member 2): score 0.30; CTD; 1 papers
- WIF1 (Wnt inhibitory factor 1): score 0.30; CTD; 1 papers
- TNFRSF19 (TNF receptor superfamily member 19): score 0.30; CTD; 1 papers

Disease: Cancer of Nasopharynx
UMLS: C0238301
